Organism: Homo sapiens
Source: Probes & Drugs

Targets (4):
- MAOA (monoamine oxidase A): biochemical pActivity 4.83
- CYP2A6 (cytochrome P450 family 2 subfamily A member 6): biochemical pActivity 4.28
- MAOB (monoamine oxidase B): biochemical pActivity 4.73
- CYP2A5: biochemical pActivity 4.85

Compound: PD216953
